Disease: Depressive Disorder, Treatment-Resistant
Species: Homo sapiens
Database: DisGeNET, all sources
UMLS: C2063866
Class: Mental or Behavioral Dysfunction

Score 0.3 or more (6):
SLC6A4, MAOA, SLC6A2, VEGFA, MAP2K1, RGS4

Score 0.1 to 0.3 (7):
- BDNF (brain derived neurotrophic factor)
- SLIT3 (slit guidance ligand 3)
- OPN3 (opsin 3)
- ZNF385D (zinc finger protein 385D)
- WDR64 (WD repeat domain 64)
- ZNF385D-AS1 (ZNF385D antisense RNA 1)
- LINC01643 (long independently transcribed non-coding RNA 1643)

Score below 0.1, mostly text-mined (53):
STAR, TNF, IL6, LRP2, MCF2L, CREB1, CRP, GRIN2B, FAS, CACNA1C, CDK9, COMT, CSF2, CYP2C19, CYP2D6, DBT, FKBP5, MSTN, GRM2, HTR1A, IL1B, IL6R, IL18, LAMC2, MT-CO2,
NHS, NTRK2, OPRK1, OXTR, POMC, PSMD13, PTGS2, TAC1, TRD, TNFRSF1A, TXN, TYMS, UGT2B7, CHL1, MLXIP, SMUG1, PYCARD, MYLIP, MARCHF5, ZNF804A, TPH2, MARCHF8, MIRLET7B, MIRLET7C, MIR155,
MDD1, ECT, MTCO2P12
